Oryctolagus cuniculus: curated Gene Ontology annotations (part 15 of 15)
Source: UniProt-GOA
Evidence codes: EXP inferred from experiment; IC inferred by curator; IDA direct assay; IMP mutant phenotype; IPI physical interaction; ISS sequence or structural similarity; NAS non-traceable author statement; ND no data; TAS traceable author statement

translational initiation (biological process, GO:0006413)
- EIF2B4: involved in, ISS
- EIF2S3: involved in, NAS PMID:3592677; involved in, NAS PMID:3745199; involved in, NAS PMID:1911855
- EIF4E: involved in, ISS
- EIF2B5: involved in, ISS
- EIF2S1: involved in, NAS PMID:3592677; involved in, NAS PMID:3745199
- EIF3I: involved in, ISS
- EIF2B2: involved in, ISS

transmembrane transport (biological process, GO:0055085)
- SLC47A2: involved in, IDA PMID:17442726
- SLC47A1: involved in, IDA PMID:17442726
- SLC22A6: involved in, ISS

transmission of nerve impulse (biological process, GO:0019226)
- SOD1: involved in, ISS

transposable element silencing (biological process, GO:0010526)
- ASZ1: involved in, ISS

trehalose catabolic process (biological process, GO:0005993)
- TREH: involved in, IDA PMID:1697585

triglyceride homeostasis (biological process, GO:0070328)
- PNPLA8: involved in, ISS

triglyceride transport (biological process, GO:0034197)
- CETP: involved in, IDA PMID:24293641

triglyceride-rich lipoprotein particle clearance (biological process, GO:0071830)
- APOE: involved in, ISS

tripeptide import across plasma membrane (biological process, GO:0140207)
- SLC15A2: involved in, ISS
- SLC15A1: involved in, IDA PMID:8139693

trophoblast giant cell differentiation (biological process, GO:0060707)
- HAND1 (Heart- and neural crest derivatives-expressed protein 1): involved in, ISS

tryptophan transport (biological process, GO:0015827)
- SLC3A2: involved in, IDA PMID:12614332
- SLC7A5: involved in, IDA PMID:12614332

tumor necrosis factor-mediated signaling pathway (biological process, GO:0033209)
- STAT1: involved in, ISS

type B pancreatic cell development (biological process, GO:0003323)
- BMP4: involved in, ISS

type B pancreatic cell proliferation (biological process, GO:0044342)
- BGLAP: involved in, ISS

type II interferon-mediated signaling pathway (biological process, GO:0060333)
- STAT1: involved in, ISS

ubiquitin-dependent protein catabolic process (biological process, GO:0006511)
- ARRB1: involved in, ISS

urate transport (biological process, GO:0015747)
- SLC17A1: involved in, ISS

ureteric bud development (biological process, GO:0001657)
- Q6PVU4: involved in, ISS

uridine transmembrane transport (biological process, GO:0015862)
- SLC28A1: involved in, ISS

urogenital system development (biological process, GO:0001655)
- Q6PVU4: involved in, ISS

uterine epithelium development (biological process, GO:0035847)
- Q6PVU4: involved in, ISS

uterus development (biological process, GO:0060065)
- Q6PVU4: involved in, ISS

vagina development (biological process, GO:0060068)
- Q6PVU4: involved in, ISS

vascular associated smooth muscle cell development (biological process, GO:0097084)
- RAMP2: involved in, ISS

vascular endothelial growth factor production (biological process, GO:0010573)
- TNF: involved in, ISS
- IL6: involved in, ISS
- IL1B: involved in, ISS

vascular endothelial growth factor receptor signaling pathway (biological process, GO:0048010)
- SULF1: involved in, ISS
- VEGFA: involved in, ISS

vasculogenesis (biological process, GO:0001570)
- ITGB8: involved in, ISS
- RAMP2: involved in, ISS

vasodilation (biological process, GO:0042311)
- F2RL1: involved in, ISS

ventricular cardiac muscle tissue morphogenesis (biological process, GO:0055010)
- TNNT2: involved in, ISS

very-low-density lipoprotein particle clearance (biological process, GO:0034447)
- APOE: involved in, ISS

very-low-density lipoprotein particle remodeling (biological process, GO:0034372)
- CETP: involved in, IDA PMID:24293641

vesicle fusion (biological process, GO:0006906)
- CAV2: involved in, ISS PMID:12743374

vesicle-mediated transport (biological process, GO:0016192)
- AHI1: involved in, ISS
- MLC1: involved in, ISS

visual learning (biological process, GO:0008542)
- PLN: involved in, ISS

visual perception (biological process, GO:0007601)
- MYOC: involved in, NAS PMID:12697062

vitamin D3 biosynthetic process (biological process, GO:1901755)
- CYP27A1: involved in, ISS

vitamin D3 metabolic process (biological process, GO:0070640)
- Ugt1a4: involved in, ISS

vitamin K metabolic process (biological process, GO:0042373)
- CBR1: involved in, ISS

water transport (biological process, GO:0006833)
- AQP2: involved in, ISS
- MIP: involved in, ISS

wound healing (biological process, GO:0042060)
- Q6T7C3: involved in, IDA PMID:16125072
- O02730 (TGF-beta family profile domain-containing protein): involved in, IDA PMID:16125072
- ALOX15: involved in, ISS

wound healing, spreading of cells (biological process, GO:0044319)
- RHOA: involved in, ISS

xenobiotic catabolic process (biological process, GO:0042178)
- Ugt1a4: involved in, ISS

xenobiotic export from cell (biological process, GO:0046618)
- ABCB11: involved in, ISS

xenobiotic metabolic process (biological process, GO:0006805)
- ABCB11: involved in, ISS
- CYP4B1: involved in, ISS
- AOX1: involved in, ISS
- CBR1: involved in, ISS
- FMO5: involved in, ISS

xenobiotic transmembrane transport (biological process, GO:0006855)
- ABCB11: involved in, ISS

xenobiotic transport (biological process, GO:0042908)
- SLC22A1: involved in, IDA PMID:12060594

zinc ion transport (biological process, GO:0006829)
- MT3: involved in, ISS

zymogen activation (biological process, GO:0031638)
- MMP14: involved in, ISS
- G1SQF0: involved in, ISS
- F9: involved in, ISS
